corpus striatum
Mus musculus, TISSUES (Jensen lab), knowledge channel; confidence from 1 to 5

Either of a pair of masses of nervous tissue within the brain that contain two large nuclei of gray matter separated by sheets of white matter.

Identifier: BTO:0001311
Parent terms: part of basal ganglion
Aspect: BrendaTissueOBO

Genes annotated directly: confidence 4, UniProtKB-RC (16):
Ap1s2 Samd4 Slc5a7 Spata2l Sir2l1 Prpf19 Anks1b Ap3m2 Tomm40 Gabrg1 Pigyl Plppr1 Ptdss2 Reep3 Nucb1 Rbbp6
